short stature, hearing loss, retinitis pigmentosa, and distinctive facies
Rattus norvegicus, Alliance of Genome Resources disease annotations

A syndrome that is characterized by short stature, brachydactyly, dysmorphic facial features, hearing loss, and visual impairment and that has material basis in homozygous or compound heterozygous mutation in the EXOSC2 gene on chromosome 9q34.

Identifier: DOID:0081175
Synonyms: EXOSC2-related condition; RETINITIS PIGMENTOSA-HEARING LOSS-PREMATURE AGING-SHORT STATURE-FACIAL DYSMORPHISM SYNDROME; SHRF
Parent terms: is a autosomal recessive disease; is a retinitis pigmentosa; is a syndrome; is a Facies; is a Hearing Loss; is a Dwarfism
Evidence codes: IEA electronic annotation

Associated genes (1):
- Exosc2 (exosome component 2): implicated via orthology, IEA based on EXOSC2 (Hsa), RRP4 (Sce), Rrp4 (Dme)
